Organism: Xenopus tropicalis
Source: Gene Ontology annotations
Aspect: biological process
Evidence codes: IBA biological aspect of ancestor; IEA electronic annotation; ISS sequence or structural similarity

Genes annotated directly (5):
- nadk2 (NAD kinase 2, mitochondrial): acts upstream of or within, IEA; ISS | involved in, IBA
- mdh1 (malate dehydrogenase 1): involved in, IBA
- nadk (NAD kinase): acts upstream of or within, IEA
- kmo (kynurenine 3-monooxygenase (kynurenine 3-hydroxylase)): acts upstream of or within, ISS
- mdh1b (malate dehydrogenase 1B): involved in, IBA

Further genes annotated to more specific terms (20):
afmid, aspdh, gpd2, haao, ido2, kynu, nadsyn1, nampt, naprt, nmnat1, nmnat2, nudt12, nudt17, pnp, qprt, sarm1, slc25a12, slc25a13, slc25a18, slc25a22l

GO term: NAD+ metabolic process
The chemical reactions and pathways involving nicotinamide adenine dinucleotide (NAD+), a coenzyme that interconverts with its reduced form, NADH, in many redox and catabolic reactions.
Identifier: GO:0019674
Synonyms: NAD (oxidized) metabolic process; NAD (oxidized) metabolism; NAD metabolic process; NAD metabolism; nicotinamide adenine dinucleotide metabolic process; nicotinamide adenine dinucleotide metabolism
Parent terms: is a purine nucleotide metabolic process; is a nicotinamide nucleotide metabolic process
Child terms with annotated genes: glycerol-3-phosphate shuttle (1); NADP+ biosynthetic process (2); NAD+ biosynthetic process (13); NAD+ catabolic process (3); malate-aspartate shuttle (4)
